Endogenous sterols
Homo sapiens, Harmonizome dataset Reactome Pathways 2024

Link: https://reactome.org/PathwayBrowser/#/R-HSA-211976
Set type: pathway
Association: protein-pathway associations from curated pathways
Measurement: association by literature curation

Genes (26):
CYP1B1, RXRA, CYP4V2, CYP51A1, ARNT, CYP21A2, CYP7B1, AHRR, AHR, FDX2, FDX1, CYP46A1, NR1H4, CYP19A1, FDXR, ARNT2, CYP11B1, CYP8B1, NCOA2, CYP7A1, CYP11B2, CYP39A1, CYP11A1, NCOA1, CYP27A1,
POMC
